# RNAi-mediated antiviral immunity against RNA virus

Organism: Drosophila melanogaster
Source: Gene Ontology annotations
Aspect: biological process
Evidence codes: IDA direct assay; IMP mutant phenotype

An RNAi-mediated post-transcriptional gene silencing pathway induced by RNA viruses leading to a sequence-specific degradation of target mRNAs or inhibition of translation. In plants, DCL4 is the primary Dicer to detect RNA viruses.

Genes annotated directly (2):
- AGO2 (Argonaute 2): involved in, IMP PMID:31917956; IDA PMID:39899642
- Cdk12 (Cyclin-dependent kinase 12): involved in, IMP PMID:39601580

Identifier: GO:0051214
Synonyms: RNA VIGS; RNA virus induced gene silencing; RNA virus-induced gene silencing; RNA virus-induced PTGS
Parent terms: is a RNAi-mediated antiviral immune response
